Organism: Canis lupus familiaris
Source: Gene Ontology annotations
Aspect: cellular component
Evidence codes: IEA electronic annotation

Genes annotated directly: part of, IEA (4):
A0A8I3NUL9, A0A8I3PZX9, EEF1B2, EEF1D

GO term: eukaryotic translation elongation factor 1 complex
A multisubunit nucleotide exchange complex that binds GTP and aminoacyl-tRNAs, and catalyzes their codon-dependent placement at the A-site of the ribosome. In humans, the complex is composed of four subunits, alpha, beta, delta and gamma.
Identifier: GO:0005853
Parent terms: is a protein-containing complex; part of cytoplasm
